Organism: Mus musculus
Source: miEAA, miRTarBase mature

microRNAs (9):
mmu-miR-1192, mmu-miR-1950, mmu-miR-30a-5p, mmu-miR-30b-5p, mmu-miR-30c-5p, mmu-miR-30d-5p, mmu-miR-30e-5p, mmu-miR-384-5p, mmu-miR-495-3p

microRNA set: Rrad
